Set: PMC7733475-41525 2020 159 MOESM8 ESM.xlsx-prognostic IR events-Unnamed 1 INSR
Species: Homo sapiens
Database: Enrichr library Rummagene kinases
Study: PMC7733475
Set type: gene sets mined from supplementary tables of open-access papers
Resource: https://rummagene.com/

Genes (15):
WDR73, FCHSD1, SLC25A28, TANGO2, SFXN3, NSMF, POFUT2, CYBC1, SPPL2B, ECHDC2, SELENOO, SRRT, EWSR1, HNRNPL, PARP6
